Organism: Homo sapiens
Source: Harmonizome dataset Tabula Sapiens Gene-Cell Associations
Set type: cell type
Association: gene-cell type associations by differential expression of gene across cell types
Measurement: gene expression by RNA-seq

Genes (100):
- MYH11 (myosin heavy chain 11)
- TPM2 (tropomyosin 2)
- TPM1 (tropomyosin 1)
- HACD1 (3-hydroxyacyl-CoA dehydratase 1)
- ACTA2 (actin alpha 2, smooth muscle)
- MYOM1 (myomesin 1)
- KHK (ketohexokinase)
- AMY2B (amylase alpha 2B)
- ASB2 (ankyrin repeat and SOCS box containing 2)
- PYGM (glycogen phosphorylase, muscle associated)
- PPP1R14A (protein phosphatase 1 regulatory inhibitor subunit 14A)
- SLC8A1 (solute carrier family 8 member A1)
- CSTB (cystatin B)
- RAB11FIP3 (RAB11 family interacting protein 3)
- GATM (glycine amidinotransferase)
- TCAP (titin-cap)
- POPDC1 (popeye domain cAMP effector 1)
- PGAM2 (phosphoglycerate mutase 2)
- LDB3 (LIM domain binding 3)
- TMEM38A (transmembrane protein 38A)
- TAGLN (transgelin)
- MYL9 (myosin light chain 9)
- SLC25A4 (solute carrier family 25 member 4)
- APOC1 (apolipoprotein C1)
- PPP1R12B (protein phosphatase 1 regulatory subunit 12B)
- PLN (phospholamban)
- DACT3 (dishevelled binding antagonist of beta catenin 3)
- LAPTM4B (lysosomal protein transmembrane 4 beta)
- HSPB7 (heat shock protein family B (small) member 7)
- CRYZ (crystallin zeta)
- CRYAB (crystallin alpha B)
- FLNC (filamin C)
- GSTM3 (glutathione S-transferase mu 3)
- PFKP (phosphofructokinase, platelet)
- ALDH1B1 (aldehyde dehydrogenase 1 family member B1)
- AKR1B1 (aldo-keto reductase family 1 member B)
- EMC10 (ER membrane protein complex subunit 10)
- MACROD2 (mono-ADP ribosylhydrolase 2)
- RBPMS2 (RNA binding protein, mRNA processing factor 2)
- CACNB2 (calcium voltage-gated channel auxiliary subunit beta 2)
- ALPK3 (alpha kinase 3)
- FILIP1 (filamin A interacting protein 1)
- SNTA1 (syntrophin alpha 1)
- RBM24 (RNA binding motif protein 24)
- HRC (histidine rich calcium binding protein)
- ITGA8 (integrin subunit alpha 8)
- LPCAT1 (lysophosphatidylcholine acyltransferase 1)
- CMBL (carboxymethylenebutenolidase homolog)
- LRRK2 (leucine rich repeat kinase 2)
- POU3F4 (POU class 3 homeobox 4)
- PCP4 (Purkinje cell protein 4)
- PEG10 (paternally expressed 10)
- BHMT2 (betaine--homocysteine S-methyltransferase 2)
- NEXN (nexilin F-actin binding protein)
- RAMP1 (receptor activity modifying protein 1)
- CRYL1 (crystallin lambda 1)
- FADS2 (fatty acid desaturase 2)
- ISYNA1 (inositol-3-phosphate synthase 1)
- RYR2 (ryanodine receptor 2)
- ACTC1 (actin alpha cardiac muscle 1)
- TMOD1 (tropomodulin 1)
- GCHFR (GTP cyclohydrolase I feedback regulator)
- RNF152 (ring finger protein 152)
- AK5 (adenylate kinase 5)
- TSPAN2 (tetraspanin 2)
- NEFM (neurofilament medium chain)
- FN1 (fibronectin 1)
- FDX1 (ferredoxin 1)
- SUSD5 (sushi domain containing 5)
- SLC4A4 (solute carrier family 4 member 4)
- FABP3 (fatty acid binding protein 3)
- ALDH4A1 (aldehyde dehydrogenase 4 family member A1)
- SOX12 (SRY-box transcription factor 12)
- SYNPO2 (synaptopodin 2)
- MDH1 (malate dehydrogenase 1)
- SORBS1 (sorbin and SH3 domain containing 1)
- SC5D (sterol-C5-desaturase)
- APOB (apolipoprotein B)
- NEURL2 (neuralized E3 ubiquitin protein ligase 2)
- HOGA1 (4-hydroxy-2-oxoglutarate aldolase 1)
- COL1A1 (collagen type I alpha 1 chain)
- NES (nestin)
- SORBS2 (sorbin and SH3 domain containing 2)
- CAND2 (cullin associated and neddylation dissociated 2 (putative))
- MYH10 (myosin heavy chain 10)
- PDLIM5 (PDZ and LIM domain 5)
- PCDH7 (protocadherin 7)
- DENND5B (DENN domain containing 5B)
- CCDC80 (coiled-coil domain containing 80)
- SPEG (striated muscle enriched protein kinase)
- STAC2 (SH3 and cysteine rich domain 2)
- BDH2 (3-hydroxybutyrate dehydrogenase 2)
- RGN (regucalcin)
- SV2A (synaptic vesicle glycoprotein 2A)
- CKMT2 (creatine kinase, mitochondrial 2)
- ITIH3 (inter-alpha-trypsin inhibitor heavy chain 3)
- JPH2 (junctophilin 2)
- PDLIM7 (PDZ and LIM domain 7)
- FASN (fatty acid synthase)
- FTL (ferritin light chain)

Set: Fat-smooth muscle cell
smooth muscle cell from fat associated with CL_0000192 (Tabula Sapiens)
